Organism: Homo sapiens
Source: ChEA3 tissue library, osteoblast
Content: genes co-expressed with the factor in samples of this tissue

Co-expressed genes (300):
COG5, ZNF41, YAP1, RNF216, ENTPD4, CTNND1, PXDN, PRDM2, FAM120A, TMEM43, ZFP69B, SYNC, MICAL3, TMEM117, AMMECR1L, PTPN21, TASOR2, RHBDD1, UTP14C, SEC24D, ELP1, ATRN, ZNF594, BACE1, ZNF532,
SGPL1, BCL9, PPP1R12A, PAWR, JRKL, KLHDC10, MTDH, PRKAB2, FN1, ARMCX2, CDC42BPB, EIF4G3, KLHL20, USP47, ELMOD2, ENTPD5, GARS1, ITGAV, ATXN1, TMEM181, FHIP2A, MAP4K5, GALNT10, FNDC3B, NARS1,
COL5A1, EDIL3, RNF41, RALGAPB, TMEM260, EPRS1, SETD5, TET3, RRBP1, SEC24B, ZFP69, FAN1, MUM1, KMT5B, POLR3B, MTMR9, PRR14L, N4BP1, FOXJ2, SYNJ1, MTF1, AFAP1, VCAN, NCOR1, PHLDB2,
PLEKHA8, SIPA1L1, ZNF623, ALDH1L2, RHOB, ASNS, EXD2, BTBD7, KDM1B, RELCH, TES, ANKRD17, NAP1L3, KIDINS220, SPARC, SETD2, ZMYND11, PHF8, ZNF134, TNRC6A, SCYL2, UBP1, PDPK1, ZNF25, BICD1,
CMKLR2, STK38, VPS26B, GPR107, NEMF, DNAJC10, LMO7, CAPRIN2, FKBP15, MIA3, MAN1A2, CCDC6, ZNF260, CCNT2, MAP1A, AMMECR1, XXYLT1, MAP9, BMPR2, TMCC1, SRPK2, FLNA, ROR1, NSD3, DIP2C,
TAF1, NAV1, MBNL1, SLC39A6, URI1, AADAT, CYP2R1, TLN1, PCDHGB5, LATS1, GCC1, FEM1B, COL5A2, FBXO11, SEC16B, WIZ, AP1G1, ZNF112, KIAA0232, SIDT2, MFAP3, MORC2, ENAH, TRAPPC11, AP4E1,
KDM4A, SLC37A3, ZNF671, AKAP11, LHX4, ZNF146, FZD7, GOPC, WIPF2, KDM5B, SEL1L, EDEM3, HSPG2, RNF146, TRAPPC10, KIF1B, ZNF607, CILK1, PUM1, ARHGEF2, CTTNBP2NL, CUX1, GPR135, SSH1, C17orf107,
FAR1, SERPINH1, CCSER2, GIT2, TMEM268, DICER1, CEP104, PAFAH1B1, ATF7, RNF19A, ANKRD11, ZKSCAN1, SEC16A, FAM120B, RBFOX2, GNAQ, ZNF234, RUSC2, CAMSAP2, SLC38A1, PARVA, TMX3, RAB6A, SLC1A4, LPGAT1,
FKBP14, UBQLN2, ZMPSTE24, RBAK, ATL1, ZNF449, OTUD4, KLHL9, DNAJC16, AFF4, RNF111, ZNF18, C5orf24, XPR1, DSTNP1, UFL1, ITGA11, LUZP1, RIMKLB, PCDHGB3, TGFBR1, KIAA0753, ADAMTS2, CLCC1, PABIR1,
BLTP3A, UGGT2, ICE1, FERMT2, TANC1, CMTR2, ZNF155, TMEM131, OCRL, BICD2, TSTD2, ERLIN2, GPX8, OSBPL9, PRKACB, RSPRY1, WDR41, GSK3B, HIPK1, PDLIM5, DACT1, CAMKK2, ZNF248, MARVELD1, PIGM,
CHST15, NDST1, CALD1, CSRNP2, LMF1, UGGT1, TNKS2, MBTPS2, IBTK, SCARB2, GON4L, NLRX1, BRD10, ZNF135, DPYSL3, ARHGAP31, VPS36, PCSK7, SOS2, AC011290.5, LRRFIP1P1, SPTLC1, TFCP2, ADCY7, SETD7,
SEC31A, NCKAP5L, SLC9A6, HGSNAT, SGMS2, ANO10, ZNF783, DPY19L3, ZNF189, TMEM267, USP38, WDR47, TRAF5, ANKRD52, SPECC1L, NDEL1, NSD1, ZDHHC7, RHOBTB1, SPEN, AC068279.3, DUSP16, RC3H2, ATP2C1, PAPSS1

Transcription factor: ZNF827 (zinc finger protein 827)
